Organism: Homo sapiens
Source: ChEA3 tissue library, retina
Content: genes co-expressed with the factor in samples of this tissue

Co-expressed genes (300):
ZBTB5, CREB3L4, ZNF22, ADGRA3, ZKSCAN7, MEX3A, ZNF3, ZSCAN9, RBM4B, ZNF140, MARCKSL1, GSTA4, TSTD2, RPL30, RPL7, WDR48, ZNF691, ZNF322, PDE7A, ING4, MARCHF8, ATXN7L2, ZBTB26, YAE1, CEP68,
PPOX, KDM1A, NPR2, SEMA6C, ZNF84, KLHL7, NBPF12, TRIM24, TMTC4, H3-3A, ZNF189, RPS3A, GPHRB, MTERF2, SMARCC1, DCTN4, MTF2, VANGL2, ZNF512, WDR19, ZNF195, RPS27, ZNF300, TMEM218, RBM4,
RPS24, LDAH, VASH2, ZSCAN26, DTX4, TAF11, AADAT, IP6K2, EFS, ZBTB39, RBM5, MRPS25, CLK2, CCNT2, DNALI1, MVB12B, FNBP1L, PCDHB15, ATAT1, PTMA, NYNRIN, GRIP1, RBM8A, CRACD, RALGDS,
ZNF32, AGAP4, NVL, CXCR4, IQCB1, SLC35E2B, ZBTB12, ZNF248, NFRKB, AASDHPPT, NSUN6, TMEM216, ASTE1, ZSCAN21, STOX2, LRRTM2, LYSMD1, STMN1, NRARP, MAB21L1, FAM117B, PURG, PCGF3, TADA1, DHX9,
KIAA0408, WDCP, KLHL23, SMARCAD1, TNKS, SLC16A9, TMEM260, ING5, MYCL, TRIM45, ZSCAN2, CENPV, SMARCD1, AIF1L, RAF1, TFDP2, C2CD5, NAALAD2, PTPRO, ZSWIM5, ZFP62, RNF130, MED28, ZNF662, DMTF1,
RNF144A, DCHS1, DHX15, KIF21B, NUP160, RASA4CP, CCT6A3P, VPS72, SEMA6D, ELMOD2, SECISBP2, LRRN3, NEK3, GTF2IP1, BPHL, UHRF2, SINHCAF, PTBP2, CLK1, HNRNPA1, CASD1, E2F5, TARBP1, SVBP, MAPK8,
ERV3-1, ABCD4, RIMS3, EZH2, ANAPC4, PPIEL, CHD4, CAVIN4, PAN2, EFCAB7, TMEM169, ZNF251, PLPPR1, UBE2E3, FUBP1, MARCHF6, METTL3, C2orf68, ZNF138, DDX39B, ZSCAN16, STRIP1, PRTFDC1, SF3B1, TMTC2,
RPL5, NES, RIMKLB, LMBR1L, AGK, BUD13, RNF5, POGK, MBTD1, DACH1, ARGLU1, ZNF33B, AC024937.6, TIA1, NAA16, OSGEPL1, EEF1G, TRIM71, GFOD3P, RBM15B, USP21, PHC1, TMEM168, ZFTA, WDR27,
CDH12P2, SORCS1, PTPRD, MLLT10, TTC14, ADGRL2, CUX2, ZNF202, RPL22, ZNF117, CELSR3, KMT5B, BACH2, ZNF10, RCBTB2, NR2C1, GREB1, SFPQ, MACROH2A2, SOX2, PELI1, ACVR2B, NWD2, WDR33, PTGES3P2,
CYP4F25P, USPL1, BCL11A, CCDC112, AGPAT4, KCTD3, WDR6, CNOT10, TCERG1, KBTBD6, PRUNE1, MKS1, HENMT1, MAML1, NR2E1, AC125232.1, RP4-635E18.9, GPR27, ADAM1A, CMTR1, PNISR, AP4B1, FOXN4, UBTD2, MYB,
EIF4A2, SRSF3, PUM2, CXXC4, TRMT13, POMT2, KIDINS220, FAR2P3, RPL35A, ZFP69, NSD1, MEAF6, MACROH2A1, RPL11, RCOR2, KANSL3, SEPHS1, EIF3E, ELP1, NREP, HDAC2, RPL6, RP3-403A15.5, ANKRD10, CPSF6,
TET3, ACTR8, ZKSCAN4, HNRNPDL, LDLRAD3, DNMT3A, CCNA1, NR2C2, ZSCAN12, ZNF789, POGZ, SHF, TP53I11, SPIN1, LSM11, ZNF454, OSGEP, CNKSR1, FAR2P2, CYP2R1, SPAST, SEPSECS, CARMIL3, CCDC14, AC093838.4

Transcription factor: SETDB1 (SET domain bifurcated histone lysine methyltransferase 1)
